GO0031334 positive regulation of protein complex assembly
Mus musculus, miEAA, miRWalk GO mature

microRNAs (13):
- mmu-miR-124-3p
- mmu-miR-126a-3p
- mmu-miR-126a-5p
- mmu-miR-150-5p
- mmu-mir-483
- mmu-miR-340-5p
- mmu-miR-16-5p
- mmu-miR-298-5p
- mmu-miR-125b-5p
- mmu-miR-20b-5p
- mmu-miR-93-5p
- mmu-miR-351-5p
- mmu-miR-17-5p
